Therapeutic Target Database, clinical trial target

Drugs by highest clinical status
Phase 1: DNL151 (inhibitor); DNL201 (inhibitor); BIIB094
Patented: Pyrrolo-pyrimidine derivative 8 (inhibitor); Pyridopyrimidinone derivative 2 (inhibitor); PMID28117607-Compound-20 (inhibitor); Pyrrolo-pyrimidine derivative 9 (inhibitor); Pyrrolo-pyridine derivative 1 (inhibitor); Hydrazide derivative 5 (inhibitor); Pyridopyrimidinone derivative 1 (inhibitor); Azaindazole derivative 1 (inhibitor); PMID28117607-Compound-7 (inhibitor); Oxindole derivative 2 (inhibitor); PMID28117607-Compound-5 (inhibitor); Pyrrolo-pyrimidine derivative 10 (inhibitor); Azaindazole derivative 3 (inhibitor); Pyrrolo-pyrimidine derivative 1 (inhibitor); Hydrazide derivative 4 (inhibitor); PMID28117607-Compound-21 (inhibitor); Azaindazole derivative 2 (inhibitor); PMID28117607-Compound-4 (inhibitor); Hydrazide derivative 3 (inhibitor); Pyrrolo-pyridazine derivative 1 (inhibitor); Pyridopyrimidinone derivative 3 (inhibitor); PMID28117607-Compound-6 (inhibitor); Aminopyridine derivative 2 (inhibitor); Pyrrolo-pyrimidine derivative 11 (inhibitor); Azaindazole derivative 4 (inhibitor); Pyrrolo-pyridine derivative 2 (inhibitor); Bidentate ligands of Markush derivative 2 (inhibitor); Oxindole derivative 3 (inhibitor); Aminopyridine derivative 3 (inhibitor); Fused thiophene derivative 1 (inhibitor); Oxindole derivative 4 (inhibitor); Bidentate ligands of Markush derivative 1 (inhibitor)
Investigative: GNE-9605 (inhibitor); HMS3229G13 (inhibitor); PF-06454589 (inhibitor); PF-06447475 (inhibitor); GNE-7915 (inhibitor); URMC-099 (inhibitor)

Function: Positively regulates autophagy through a calcium-dependent activation of the CaMKK/AMPK signaling pathway. The process involves activation of nicotinic acid adenine dinucleotide phosphate (NAADP) receptors, increase in lysosomal pH, and calcium release from lysosomes. Together with RAB29, plays a role in the retrograde trafficking pathway for recycling proteins, such as mannose 6 phosphate receptor (M6PR), between lysosomes and the Golgi apparatus in a retromer-dependent manner. Regulates neuronal process morphology in the intact central nervous system (CNS). Plays a role in synaptic vesicle trafficking. Phosphorylates PRDX3. Has GTPase activity. May play a role in the phosphorylation of proteins central to Parkinson disease. Plays an important role in recuiting SEC16A to endoplasmic reticulum exit sites (ERES) and in regulating ER to Golgi vesicle-mediated transport and ERES organization.
EC number: EC 2.7.11.1
Class: Kinase
Synonyms: PARK8; Leucine-rich repeat serine/threonine-protein kinase 2; Dardarin
Gene: LRRK2
Target: Leucine-rich repeat kinase 2 (LRRK2)
